Phenotype: Abnormal systemic arterial morphology
Species: Homo sapiens
Database: Human Phenotype Ontology gene annotations
Description: An abnormality of the systemic arterial tree, which consists of the aorta and other systemic arteries.
Identifier: HP:0011004
Synonyms: Abnormal systemic artery morphology; Abnormality of the systemic arterial tree; Systemic artery abnormality
Parent terms: is a Abnormal blood vessel morphology
Child terms with annotated genes: Abnormal retinal arterial/arteriolar morphology (72); Abnormal aortic morphology (425); Arteriosclerosis (93); Dilatation of an abdominal artery (4); Arterial calcification (34); Arterial tortuosity (31); Arterial dissection (14); Arterial fibromuscular dysplasia (2); Abnormal carotid artery morphology (92); Abnormal coronary artery morphology (78); Abnormal cerebral artery morphology (93); Arterial intimal fibrosis (1); Arteritis (6); Cystic medial necrosis (20); Abnormal abdominal aorta branch artery morphology (35); Abnormal vertebral artery morphology (6); Abnormal subclavian artery morphology (11); Abnormal radial artery morphology (26); Abnormal bronchial artery morphology (1); Abnormal femoral artery morphology (1); Arterial stenosis (107); Basilar artery fenestration (1)
Further genes annotated only to more specific terms: 574

Genes with this phenotype in their diseases (12):
- FBLN5 (fibulin 5): Autosomal recessive cutis laxa type 1 (ORPHA:90349, frequent)
- ALG5 (ALG5 dolichyl-phosphate beta-glucosyltransferase): Autosomal dominant polycystic kidney disease (ORPHA:730, occasional)
- LTBP1 (latent transforming growth factor beta binding protein 1): Autosomal recessive cutis laxa type 1 (ORPHA:90349, frequent)
- DNAJB11 (DnaJ heat shock protein family (Hsp40) member B11): Autosomal dominant polycystic kidney disease (ORPHA:730, occasional)
- NEK8 (NIMA related kinase 8): Autosomal dominant polycystic kidney disease (ORPHA:730, occasional)
- IFT140 (intraflagellar transport 140): Autosomal dominant polycystic kidney disease (ORPHA:730, occasional)
- EFEMP2 (EGF-like fibulin extracellular matrix protein 2): Autosomal recessive cutis laxa type 1 (ORPHA:90349, frequent)
- PKD2 (polycystin 2, transient receptor potential cation channel): Autosomal dominant polycystic kidney disease (ORPHA:730, occasional)
- BICC1 (BicC family RNA binding protein 1): Autosomal dominant polycystic kidney disease (ORPHA:730, occasional)
- PKD1 (polycystin 1, transient receptor potential channel interacting): Autosomal dominant polycystic kidney disease (ORPHA:730, occasional)
- ALG9 (ALG9 alpha-1,2-mannosyltransferase): Autosomal dominant polycystic kidney disease (ORPHA:730, occasional)
- GANAB (glucosidase II alpha subunit): Autosomal dominant polycystic kidney disease (ORPHA:730, occasional)
